Organism: Caenorhabditis elegans
Source: WormEnrichr library GO Cellular Component AutoRIF Predicted zscore
Set type: genes predicted for the term from their co-expression with genes already linked to it

Genes (200):
aat-3, aex-3, afd-1, agr-1, ajm-1, alg-1, apa-2, apb-1, apl-1, atf-2, atgp-1, B0198.3, bam-2, bed-2, C02B10.3, C05E11.3, C06B8.7, C11E4.6, C16H3.3, cam-1, cbp-1, cdh-1, cdh-3, cdh-9, ced-11,
ceh-20, ceh-48, cey-1, cfi-1, chd-3, chd-7, che-3, chts-1, clec-78, cnt-2, col-121, col-76, crb-1, cutl-28, D2005.6, daf-19, ddr-1, ddr-2, dep-1, dex-1, dgn-1, din-1, dip-2, dlg-1, dpy-21,
dpy-27, dyf-7, dys-1, ebax-1, egl-27, egl-30, egl-44, egl-46, ephx-1, exc-7, F07C6.4, F10G8.8, F11D5.1, F14B4.1, F20C5.6, F25F8.1, F26F12.3, F33G12.6, F43B10.1, F46H5.4, F47G4.4, F52G3.1, F53B3.5, F54C8.6, fhod-1,
fln-2, fmi-1, fmil-1, frm-7, ftt-2, gei-4, gei-8, gid-2, gogo-1, gpb-1, grdn-1, hbl-1, hlb-1, hmr-1, ifa-3, igcm-1, igcm-3, jac-1, jmjd-3.1, K09F5.6, K10C3.4, kal-1, klc-2, kpc-1, ldb-1,
let-526, lgl-1, lin-17, lin-59, lrch-1, lron-11, lrp-2, mab-20, madd-2, magi-1, max-1, mel-11, mig-10, mig-15, mig-38, mig-6, miz-1, myrf-2, nab-1, ncam-1, ncx-3, nlr-1, nsy-4, osg-1, pha-4,
plx-1, plx-2, pqn-41, ptp-1, ptp-3, ptr-25, ptrn-1, R03H10.2, R04E5.8, R09E10.5, rbc-1, rga-2, rga-9, rgl-1, rho-1, rig-1, rpm-1, rsf-1, sam-10, sax-3, scd-1, sdn-1, set-16, set-19, shn-1,
slo-1, sma-1, sma-9, smp-1, snf-1, spc-1, sup-12, sup-26, sup-37, syd-1, syd-2, syd-9, syg-1, syg-2, T28D6.4, tag-278, ten-1, tln-1, toca-1, toe-4, tol-1, tsp-17, ttbk-7, ttx-1, ttyh-1,
tub-2, unc-16, unc-33, unc-44, unc-5, unc-51, unc-53, unc-70, unc-73, unc-83, vab-1, vab-10, vab-3, W03G11.4, W06H8.6, wdfy-3, Y39G10AR.11, Y43F8C.3, Y64G10A.7, Y75B8A.6, zag-1, zfh-2, zfp-1, ZK287.1, zoo-1

Set: pseudopodium (GO:0031143)
